microRNA set: KLF10
Species: Homo sapiens
Database: miEAA, miRTarBase mature

microRNAs (96):
hsa-miR-5189-5p, hsa-miR-520h, hsa-miR-93-5p, hsa-miR-143-5p, hsa-miR-30d-5p, hsa-miR-6499-3p, hsa-miR-4252, hsa-miR-520g-3p, hsa-miR-192-5p, hsa-miR-4666a-3p, hsa-miR-664b-3p, hsa-miR-200a-5p, hsa-miR-4799-5p, hsa-miR-2053, hsa-miR-6849-3p, hsa-miR-20b-5p, hsa-miR-4801, hsa-miR-17-5p, hsa-miR-579-3p, hsa-miR-5694, hsa-miR-4522, hsa-miR-130a-5p, hsa-miR-23c, hsa-miR-873-3p, hsa-miR-1305,
hsa-miR-4793-3p, hsa-miR-514b-5p, hsa-miR-513c-5p, hsa-miR-196a-3p, hsa-miR-3135a, hsa-miR-607, hsa-miR-98-3p, hsa-miR-4797-5p, hsa-miR-3187-5p, hsa-miR-6860, hsa-miR-1825, hsa-miR-139-5p, hsa-miR-6843-3p, hsa-miR-4762-5p, hsa-miR-19b-3p, hsa-miR-30b-5p, hsa-miR-612, hsa-miR-3120-5p, hsa-miR-5007-5p, hsa-miR-6888-3p, hsa-miR-302c-3p, hsa-let-7a-3p, hsa-miR-526b-3p, hsa-miR-30c-5p, hsa-miR-7849-3p,
hsa-miR-1323, hsa-miR-200b-5p, hsa-miR-340-5p, hsa-miR-378a-3p, hsa-miR-5586-3p, hsa-miR-3618, hsa-miR-1285-3p, hsa-miR-6512-3p, hsa-miR-218-5p, hsa-miR-23b-3p, hsa-miR-6864-3p, hsa-miR-106b-5p, hsa-let-7b-3p, hsa-miR-7703, hsa-miR-5197-3p, hsa-miR-6720-5p, hsa-miR-3664-5p, hsa-miR-23a-3p, hsa-miR-300, hsa-miR-759, hsa-miR-661, hsa-miR-4328, hsa-let-7f-1-3p, hsa-miR-3672, hsa-miR-519b-3p,
hsa-miR-519c-3p, hsa-miR-381-3p, hsa-miR-4731-3p, hsa-miR-197-3p, hsa-miR-215-5p, hsa-miR-519d-3p, hsa-miR-3671, hsa-miR-4520-3p, hsa-miR-508-5p, hsa-miR-98-5p, hsa-miR-6848-3p, hsa-miR-106a-5p, hsa-miR-939-3p, hsa-miR-20a-5p, hsa-miR-766-3p, hsa-miR-519a-3p, hsa-miR-548o-3p, hsa-miR-30a-5p, hsa-miR-30e-5p, hsa-miR-520f-3p, hsa-miR-570-3p
